DNA endoreduplication
Bos taurus, Gene Ontology annotations

Regulated re-replication of DNA within a single cell cycle, resulting in an increased cell ploidy. An example of this process occurs in the synthesis of Drosophila salivary gland cell polytene chromosomes.

Identifier: GO:0042023
Synonyms: DNA endoreplication; DNA re-duplication
Parent terms: is a cell cycle DNA replication
Aspect: biological process
Evidence codes: ISS sequence or structural similarity

Genes annotated directly (1):
- ZPR1 (ZPR1 zinc finger): involved in, ISS
